GO Cellular Component Annotations 2015
Organism: Homo sapiens
Source: Harmonizome

## multivesicular body, internal vesicle lumen
The volume enclosed by the membrane of the multivesicular body internal vesicle. (Gene Ontology, GO_0097489)
Genes: EGFR

## laminin-3 complex
A laminin complex composed of alpha1, beta2 and gamma1 polypeptide chains. (Gene Ontology, GO_0005608)
Genes: LAMA1, LAMB2

## ubc13-uev1a complex
A heterodimeric ubiquitin conjugating enzyme complex that catalyzes assembly of K63-linked polyubiquitin chains and is involved in NF-kappaB activation. In humans at least, the complex comprises the ubiquitin-conjugating enzyme UBC13 and ubiquitin-conjugating enzyme variant 1A (UEV1A). (Gene Ontology, GO_0035370)
Genes: UBE2N

## oncostatin-m receptor complex
A heterodimeric receptor for the cytokine oncostatin-M (OSM). In humans the receptor complex is made up of the gene products gp130 and OSMR-beta. (Gene Ontology, GO_0005900)
Genes: IL6ST, OSMR

## cytolytic granule
A specialized secretory lysosome that is present in cells with cytolytic capability such as cytotoxic T lymphocytes and natural killer cells. Cytolytic granules mediate the storage and regulated excretion of lytic molecules for killing of target cells. (Gene Ontology, GO_0044194)
Genes: LAMP1, PRF1, RNF19B, STXBP2

## smc loading complex
A protein complex required for the loading of a structural maintenance of chromosome (SMC) complex, such as cohesin, condensin or SMC5/SMC6, onto DNA. Appears to be eukaryotically conserved. (Gene Ontology, GO_0032116)
Genes: MAU2, NIPBL

## spot adherens junction
A small cell-cell adherens junction assembled during the cellularization stage of insect embyrogenesis; spot adherens junctions later fuse to form the zonula adherens. (Gene Ontology, GO_0005914)
Genes: PGM5

## interphotoreceptor matrix
A specialized extracellularc matrix that surrounds the photoreceptors of the retina and lies between them and the apical surface of the retinal pigment epithelium. The IPM has been implicated in several important activities required for photoreceptor function and maintenance. (Gene Ontology, GO_0033165)
Genes: RBP3

## host cell cytoplasm part
Any constituent part of the host cell cytoplasm, all of the contents of a cell excluding the plasma membrane and nucleus, but including other subcellular structures. The host is defined as the larger of the organisms involved in a symbiotic interaction. (Gene Ontology, GO_0033655)
Genes: AQP1, BICD1, LMAN1

## nurf complex
An ISWI complex that contains an ATPase subunit of the ISWI family (SNF2L in mammals), a NURF301 homolog (BPTF in humans), and additional subunits, though the composition of these additional subunits varies slightly with species. NURF is involved in regulation of transcription from TRNA polymerase II promoters. (Gene Ontology, GO_0016589)
Genes: BPTF, BACC1, HMGXB4, RBBP4, SMARCA1, SMARCA5

## intracellular canaliculus
An apical plasma membrane part that forms a narrow enfolded luminal membrane channel, lined with numerous microvilli, that appears to extend into the cytoplasm of the cell. A specialized network of intracellular canaliculi is a characteristic feature of parietal cells of the gastric mucosa in vertebrates. (Gene Ontology, GO_0046691)
Genes: AQP8, KCNA5, MIP

## acrosomal matrix
A structural framework, or 'dense core' at the interior of an acrosome. May regulate the distribution of hydrolases within the acrosome and their release during the acrosome reaction. (Gene Ontology, GO_0043159)
Genes: ACR, CYLC1, DLD

## nata complex
A conserved complex that catalyzes the transfer of an acetyl group to an N-terminal Ser, Ala, Gly, or Thr residue of a protein acceptor molecule. In Saccharomyces the complex includes Nat1p and Ard1p, and may contain additional proteins. (Gene Ontology, GO_0031415)
Genes: NAA10, NAA11, NAA15, NAA16, NAA50

## tap complex
A heterodimer composed of the subunits TAP1 and TAP2 (transporter associated with antigen presentation). Functions in the transport of antigenic peptides from the cytosol to the lumen of the endoplasmic reticulum. (Gene Ontology, GO_0042825)
Genes: TAP1, TAP2, TAPBP

## chop-atf3 complex
Genes: ATF3, DDIT3

## glycogen granule
Cytoplasmic bead-like structures of animal cells, visible by electron microscope. Each granule is a functional unit with the biosynthesis and catabolism of glycogen being catalyzed by enzymes bound to the granule surface. (Gene Ontology, GO_0042587)
Genes: FASN, PCYT1A, PPP1CA, PPP1CB, PPP1R3B, PPP1R3D

## dolichol-phosphate-mannose synthase complex
A protein complex that possesses dolichyl-phosphate beta-D-mannosyltransferase activity; contains a catalytic subunit, a regulatory subunit, and a third subunit that stabilizes the complex. In human and several other metazoa, the subunits are named DPM1, DPM2 and DPM3, respectively. (Gene Ontology, GO_0033185)
Genes: DPM1, DPM2, DPM3

## dendritic tree
The entire complement of dendrites for a neuron, consisting of each primary dendrite and all its branches. (Gene Ontology, GO_0097447)
Genes: ELOVL5

## ku70:ku80 complex
Heterodimeric protein complex composed of a 70 kDa and a 80 kDa subunit, binds DNA through a channel formed by the heterodimer. Functions in DNA double stranded break repair, chromosome maintenance, transcription regulation, V(D)J recombination, and activation of DNA-PK. (Gene Ontology, GO_0043564)
Genes: XRCC5, XRCC6

## respiratory chain complex ii
A part of the respiratory chain, containing the four polypeptide subunits of succinate dehydrogenase, flavin-adenine dinucleotide and iron-sulfur. Catalyzes the oxidation of succinate by ubiquinone. Connects the TCA cycle with the respiratory chain. (Gene Ontology, GO_0045273)
Genes: SDHC

## interleukin-6 receptor complex
A hexameric protein complex consisting of two molecules each of interleukin-6, interleukin-6 receptor alpha chain, and gp-130. (Gene Ontology, GO_0005896)
Genes: IL6, IL6R, IL6ST

## zymogen granule
A membrane-bounded, cytoplasmic secretory granule found in enzyme-secreting cells and visible by light microscopy. Contain zymogen, an inactive enzyme precursor, often of a digestive enzyme. (Gene Ontology, GO_0042588)
Genes: GNAI3, RAB3D, SRGN

## epidermal lamellar body
A specialized secretory organelle found in keratinocytes and involved in the formation of an impermeable, lipid-containing membrane that serves as a water barrier and is required for correct skin barrier function. (Gene Ontology, GO_0097209)
Genes: ABCA12, KLK5, KLK7, SPINK5

## aip1-ire1 complex
Genes: DAB2IP

## mhc class ib protein complex
A transmembrane protein complex composed of a MHC class Ib alpha chain and, in most cases, an invariant beta2-microglobin chain, and with or without a bound peptide or lipid antigen. Class Ib here refers to non-classical class I molecules, such as those of the CD1 or HLA-E gene families. (Gene Ontology, GO_0032398)
Genes: HLA-E

## synaptobrevin 2-snap-25-syntaxin-1a-complexin i complex
A SNARE complex that contains synaptobrevin 2 (VAMP2), SNAP-25, syntaxin 1a, and complexin I (or orthologs thereof). (Gene Ontology, GO_0070032)
Genes: CPLX1, SNAP25, STX1A, VAMP2

## myosin vii complex
A myosin complex containing a dimer of class VII myosin heavy chains and associated light chains. Myosin VII (240 kDa) is predicted to be a dimeric molecule with 5 IQ motifs and a tail region with a short stretch of coiled coil followed by two myosin-tail homology (MyTH4) domains, two talin-binding (FERM) domains and an SH3-domain. (Gene Ontology, GO_0031477)
Genes: MYO7A

## endothelial microparticle
A blood microparticle that is derived from, and contains membrane receptors as well as other proteins characteristic of, an endothelial cell. (Gene Ontology, GO_0072563)
Genes: ANXA5, ENG

## gaba-a receptor complex
A protein complex which is capable of GABA-A receptor activity. In human, it is usually composed of either two alpha, two beta and one gamma chain of the GABA-A receptor subunits or 5 chains of the GABA-A receptor subunits rho1-3 (formally known as GABA-C receptor). (Gene Ontology, GO_1902711)
Genes: GABRB1, GABRB2, GABRB3, GABRG2

## kinesin ii complex
A complex consisting of two distinct motor subunits that form a heterodimer complexed with a third non-motor accessory subunit, the kinesin associated protein or KAP; the KIF3 heterodimer interacts via its C-terminal portion with KAP, which is thought to regulate the binding of the motor to cargo membranes. (Gene Ontology, GO_0016939)
Genes: KIF3A, KIF3B, KIFAP3

